abnormal platelet shape
Mus musculus, Mouse Genome Informatics, Mammalian Phenotype annotations of single-gene genotypes

any anomaly in the characteristic surface outline or contour of the normal small, disk-like shape of blood plasma cells derived from megakaryocytes and which function to promote blood clotting

Identifier: MP:0003405
Synonyms: abnormal thrombocyte shape
Parent terms: is a abnormal platelet morphology

Genes whose perturbation gives this phenotype (10):
- Tuba4a (tubulin, alpha 4A): Tuba4a<m1Frla>/Tuba4a<m1Frla> PMID:30760556
- Myb (Myb proto-oncogene, transcription factor): Myb<M303V>/Myb<M303V> PMID:15691758
- Gata1 (GATA binding protein 1): Gata1<tm2Sho>/Gata1<tm2Sho> PMID:11342429; Gata1<tm2Sho>/Y PMID:11342429
- Wdr1 (WD repeat domain 1): Wdr1<rede>/Wdr1<rede> PMID:17515402
- Nbeal2 (neurobeachin-like 2): Nbeal2<tm1a(EUCOMM)Wtsi>/Nbeal2<tm1a(EUCOMM)Wtsi> PMID:25258341
- Tubb1 (tubulin, beta 1 class VI): Tubb1<tm1Shiv>/Tubb1<tm1Shiv> PMID:11369202; Tubb1<tm1Shiv>/Tubb1<tm1Shiv> PMID:15315966
- Pik3c2a (phosphatidylinositol-4-phosphate 3-kinase catalytic subunit type 2 alpha): Pik3c2a<tm1Bvan>/Pik3c2a<+> PMID:26109204
- Agbl4 (ATP/GTP binding protein-like 4): Agbl4<Tn(pb-Act-RFP)1.080115015-HRAZhu>/Agbl4<Tn(pb-Act-RFP)1.080115015-HRAZhu> PMID:25332286
- Ranbp10 (RAN binding protein 10): Ranbp10<Gt(RRZ226)Byg>/Ranbp10<Gt(RRZ226)Byg> PMID:19801445
- Etv6 (ets variant 6): Etv6<em3Knic>/Etv6<+> PMID:37522715
